Disease: pseudohypoaldosteronism
Species: Saccharomyces cerevisiae S288C
Database: Alliance of Genome Resources disease annotations
Description: A heterogeneous group of disorders characterized by renal electrolyte transport dysfunctions. Congenital forms are rare autosomal disorders characterized by neonatal hypertension, HYPERKALEMIA, increased RENIN activity and ALDOSTERONE concentration. The Type I features HYPERKALEMIA with sodium wasting; Type II, HYPERKALEMIA without sodium wasting. Pseudohypoaldosteronism can be the result of a defective renal electrolyte transport protein or acquired after KIDNEY TRANSPLANTATION.
Identifier: DOID:4479
Synonyms: familial hyperpotassemia and hypertension; Familial Hypertensive Hyperkalemia; Familial Hypertensive Hyperkalemias; Pseudohypoaldosteronisms
Parent terms: is a renal tubular transport disease
Evidence codes: IEA electronic annotation

Associated genes (1):
- CUL3 (cullin CUL3): implicated via orthology, IEA based on CUL3 (Hsa), Cul3 (Mmu)
